hereditary coproporphyria
Danio rerio, Alliance of Genome Resources disease annotations

An autosomal dominant porphyria that is due to a deficiency of COPROPORPHYRINOGEN OXIDASE in the LIVER, the sixth enzyme in the 8-enzyme biosynthetic pathway of HEME. Clinical features include both neurological symptoms and cutaneous lesions. Patients excrete increased levels of porphyrin precursors, 5-AMINOLEVULINATE and COPROPORPHYRINS.

Identifier: DOID:13269
Synonyms: coproporphyria; coproporphyrinogen oxidase deficiency; CPO deficiency; CPOX deficiency; CPOX-related condition; CPOX-related disorders
Parent terms: is a digenic disease; is a acute porphyria; is a Hepatic Porphyrias
Evidence codes: IEA electronic annotation

Associated genes (1):
- cpox (coproporphyrinogen oxidase): implicated via orthology, IEA based on CPOX (Hsa), Cpox (Mmu) | marker via orthology, IEA based on CPOX (Hsa)
